Organism: Macaca mulatta
Source: Gene Ontology annotations
Aspect: biological process
Evidence codes: IEA electronic annotation

Genes annotated directly (3):
- NPC1 (NPC intracellular cholesterol transporter 1): involved in, IEA
- MYADM (myeloid associated differentiation marker): involved in, IEA
- PPT1 (palmitoyl-protein thioesterase 1): involved in, IEA

Further genes annotated to more specific terms (15):
ANXA2, ARFGAP3, CAV1, CAV2, CAV3, CLN3, EMP2, FA2H, FLOT1, ILK, LRCH4, NAXE, PACSIN2, PTPRC, RFTN1

GO term: membrane raft organization
A process that is carried out at the cellular level which results in the assembly, arrangement of constituent parts, or disassembly of membrane rafts, small (10-200 nm), heterogeneous, highly dynamic, sterol- and sphingolipid-enriched membrane domains that compartmentalize cellular processes.
Identifier: GO:0031579
Synonyms: lipid raft organization; membrane raft organisation
Parent terms: is a membrane organization
Child terms with annotated genes: membrane raft assembly (11); membrane raft distribution (2); plasma membrane raft organization (10)
